meningomyelocele
Mus musculus, Mouse Genome Informatics, Mammalian Phenotype annotations of single-gene genotypes

hernial protrusion of the spinal cord and its meninges through an opening or defect in the vertebral column

Identifier: MP:0009929
Synonyms: meningomyelocoele; myelocystomeningocele; myelocystomeningocoele; myelomeningocele; myelomeningocoele
Parent terms: is a open neural tube; is a abnormal vertebral column morphology

Genes whose perturbation gives this phenotype (3):
- Crkl (Crk like proto-oncogene, adaptor protein): Crkl<tm1d(EUCOMM)Hmgu>/Crkl<tm1d(EUCOMM)Hmgu> PMID:38696583
- Itpk1 (inositol 1,3,4-triphosphate 5/6 kinase): Itpk1<Gt(DTM066)Byg>/Itpk1<Gt(DTM066)Byg> PMID:19482943
- Ptpn9 (protein tyrosine phosphatase, non-receptor type 9): Ptpn9<tm1Dny>/Ptpn9<tm1Dny> PMID:16330817
